# ammonia assimilation cycle

Organism: Escherichia coli K-12
Source: Gene Ontology annotations
Aspect: biological process
Evidence codes: IBA biological aspect of ancestor; IDA direct assay

The pathway by which ammonia is processed and incorporated into a cell. In an energy-rich (glucose-containing), nitrogen-poor environment, glutamine synthetase and glutamate synthase form an ammonia assimilatory cycle, in which ammonia is incorporated into L-glutamate to form L-glutamine, which then combines with alpha-ketoglutarate to regenerate L-glutamate. This ATP-dependent cycle is essential for nitrogen-limited growth and for steady-state growth with some sources of nitrogen.

Genes annotated directly (3):
- glnA (glutamine synthetase): acts upstream of or within, IDA PMID:6102984
- gltB (glutamate synthase subunit GltB): involved in, IDA PMID:4565085; IBA
- gltD (glutamate synthase subunit GltD): involved in, IDA PMID:4565085

Complexes and other annotated entities (1):
- Glutamate synthase [NADPH] complex: involved in, IDA PMID:4565085

Identifier: GO:0019676
Synonyms: glutamate metabolic process via glutamine and ammonia; glutamate metabolism via glutamine and ammonia
Parent terms: is a glutamate metabolic process; is a L-glutamine metabolic process; is a nitrogen utilization
